Gene set: Region of cytosol
Species: Homo sapiens
Database: Enrichr library Jensen COMPARTMENTS
Set type: proteins located in a subcellular compartment
Resource: http://compartments.jensenlab.org/

Genes (20):
- ADCYAP1 (adenylate cyclase activating polypeptide 1)
- ATCAY (ATCAY kinesin light chain interacting caytaxin)
- BANF1 (barrier to autointegration nuclear assembly factor 1)
- CA2 (carbonic anhydrase 2)
- CACTIN (cactin, spliceosome C complex subunit)
- CNR1 (cannabinoid receptor 1)
- CNTF (ciliary neurotrophic factor)
- EMC7 (ER membrane protein complex subunit 7)
- GTPBP4 (GTP binding protein 4)
- IGF1R (insulin like growth factor 1 receptor)
- MRPL40 (mitochondrial ribosomal protein L40)
- PAM (peptidylglycine alpha-amidating monooxygenase)
- REL (REL proto-oncogene, NF-kB subunit)
- RYR1 (ryanodine receptor 1)
- S100A10 (S100 calcium binding protein A10)
- SLC17A7 (solute carrier family 17 member 7)
- SLC18A2 (solute carrier family 18 member A2)
- SLC32A1 (solute carrier family 32 member 1)
- SYN1 (synapsin I)
- TGM2 (transglutaminase 2)
